Disease: Acute Liver Failure
Species: Mus musculus
Database: Rat Genome Database disease ontology annotations
Description: A form of rapid-onset LIVER FAILURE, also known as fulminant hepatic failure, caused by severe liver injury or massive loss of HEPATOCYTES. It is characterized by sudden development of liver dysfunction and JAUNDICE. Acute liver failure may progress to exhibit cerebral dysfunction even HEPATIC COMA depending on the etiology that includes hepatic ISCHEMIA, drug toxicity, malignant infiltration, and viral hepatitis such as post-transfusion HEPATITIS B and HEPATITIS C.
Identifier: DOID:9004590
Synonyms: Acute Hepatic Failure; acute liver injury; Fulminant Hepatic Failure; Fulminant Liver Failure; Fulminating Hepatic Failure; Fulminating Liver Failure
Parent terms: is a Liver Failure
Child terms with annotated genes: infantile liver failure syndrome (4); transient infantile liver failure (3); Acute-On-Chronic Liver Failure (19); Massive Hepatic Necrosis (2)
Evidence codes: IDA direct assay; IEP expression pattern; IMP mutant phenotype; ISO sequence orthology

Genes annotated directly (86):
- Abcc2 (ATP-binding cassette, sub-family C member 2): ISO PMID:16899240
- Abo (ABO, alpha 1-3-N-acetylgalactosaminyltransferase and alpha 1-3-galactosyltransferase): treatment, ISO PMID:22321886
- Alb (albumin): ISO from CTD PMID:16750869
- Angpt2 (angiopoietin 2): ISO from CTD PMID:41092397
- Anp32a (acidic nuclear phosphoprotein 32 family member A): ISO from CTD PMID:35172013
- Apoc2 (apolipoprotein C2): ISO from CTD PMID:35172013
- Ass1 (argininosuccinate synthetase 1): ISO from CTD PMID:35172013
- Atm (ataxia telangiectasia mutated): treatment, IEP PMID:21224054; ISO PMID:24565947
- Atp7b (ATPase, copper transporting, beta polypeptide): ISO from CTD PMID:25134866
- Brip1 (BRCA1 interacting protein C-terminal helicase 1): ISO PMID:24748974
- Casp12 (caspase 12): treatment, ISO PMID:26238033
- Casp3 (caspase 3): treatment, ISO PMID:26238033
- Casp8 (caspase 8): treatment, IMP PMID:12810955
- Casp9 (caspase 9): treatment, ISO PMID:26238033
- Cast (calpastatin): ISO from CTD PMID:16871587
- Ccl2 (C-C motif chemokine ligand 2): ISO PMID:12579535; ISO PMID:8283136
- Ccl20 (C-C motif chemokine ligand 20): ISO PMID:19247846
- Ccl3 (C-C motif chemokine ligand 3): ISO PMID:12579535
- Ccl4 (C-C motif chemokine ligand 4): ISO PMID:12579535
- Ccl5 (C-C motif chemokine ligand 5): ISO PMID:12579535
- Cd14 (CD14 antigen): ISO PMID:18070011
- Cd74 (CD74 antigen (invariant polypeptide of major histocompatibility complex, class II antigen-associated)): ISO from CTD PMID:16799971
- Cdan1 (codanin 1): ISO from ClinVar PMID:25741868
- Col1a2 (collagen, type I, alpha 2): ISO PMID:11786959
- Csf3 (colony stimulating factor 3 (granulocyte)): ISO from CTD PMID:21550386 | treatment, ISO PMID:18756972; ISO PMID:21550386
- Cxcl10 (C-X-C motif chemokine ligand 10): treatment, IEP PMID:23227188
- Dld (dihydrolipoamide dehydrogenase): ISO from ClinVar PMID:11186938
- F5 (coagulation factor V): severity, ISO PMID:1740285
- F7 (coagulation factor VII): ISO from CTD PMID:35172013
- Fabp1 (fatty acid binding protein 1, liver): ISO from CTD PMID:35172013
- Fas (Fas cell surface death receptor): IEP PMID:25601293; ISO PMID:10950056; ISO from CTD PMID:12828076; 1 more | treatment, IMP PMID:25601293
- Fasl (Fas ligand): IEP PMID:18946736; ISO PMID:10950056; ISO PMID:16279913; 1 more
- Fbp1 (fructose bisphosphatase 1): ISO from CTD PMID:35172013
- Fbp2 (fructose bisphosphatase 2): ISO from CTD PMID:35172013
- Fga (fibrinogen alpha chain): treatment, ISO PMID:24799907
- Fst (follistatin): ISO from CTD PMID:12560755
- Galt (galactose-1-phosphate uridyl transferase): ISO from ClinVar PMID:10070616
- Gc (vitamin D binding protein): ISO from CTD PMID:17852808 | disease progression, ISO PMID:9267951
- Gfer (growth factor, augmenter of liver regeneration): ISO from CTD PMID:15968720 | treatment, ISO PMID:23337881
- Gpnmb (glycoprotein (transmembrane) nmb): ISO from CTD PMID:15763343
- Gpt (glutamic pyruvic transaminase, soluble): ISO PMID:28513770
- Gsn (gelsolin): ISO PMID:9142022
- H4c1 (H4 clustered histone 1): ISO from CTD PMID:35172013
- Hgf (hepatocyte growth factor): ISO from CTD PMID:12479984
- Hspa8 (heat shock protein family A (Hsp70) member 8): ISO PMID:15270078
- Idh1 (isocitrate dehydrogenase 1 (NADP+), soluble): ISO from CTD PMID:35172013
- Il10 (interleukin 10): ISO PMID:30109600
- Il1rn (interleukin 1 receptor antagonist): ISO from CTD PMID:20644519; ISO PMID:22844472
- Il6 (interleukin 6): treatment, ISO PMID:27085796
- Inhba (inhibin beta-A): ISO from CTD PMID:12560755
- Ins1 (insulin I): ISO PMID:17097861
- Ins2 (insulin II): ISO from CTD PMID:12639207
- Kcnj10 (potassium inwardly-rectifying channel, subfamily J, member 10): ISO PMID:21538466
- Kit (Kit proto-oncogene receptor tyrosine kinase): ISO PMID:10385646
- Krt18 (keratin 18): ISO PMID:17847110; ISO from CTD PMID:20538000
- Krt8 (keratin 8): ISO from CTD PMID:20538000
- Ldha (lactate dehydrogenase A): ISO from CTD PMID:35172013
- Lrp1 (low density lipoprotein receptor-related protein 1): IMP PMID:26237273
- Ltc4s (leukotriene C4 synthase): ISO PMID:18461660
- Mapk8 (mitogen-activated protein kinase 8): ISO from CTD PMID:17185352
- Mdh1 (malate dehydrogenase 1, NAD (soluble)): ISO from CTD PMID:35172013
- Met (met proto-oncogene, receptor tyrosine kinase): ISO PMID:17009398
- Mgst2 (microsomal glutathione S-transferase 2): ISO PMID:18461660
- Mir122 (microRNA 122): ISO PMID:24895202
- Mir221 (microRNA 221): treatment, IDA PMID:21400558
- Mir223 (microRNA 223): ISO PMID:28646120 | disease progression, IEP PMID:25562161
- mt-Atp8 (ATP synthase 8, mitochondrial): disease progression, IMP PMID:21167184
- Nbas (neuroblastoma amplified sequence): ISO PMID:26541327
- Nos2 (nitric oxide synthase 2, inducible): ISO PMID:22001939
- Nos3 (nitric oxide synthase 3, endothelial cell): ISO PMID:17276928
- Panx1 (pannexin 1): ISO from CTD PMID:29246445
- Polg (polymerase (DNA directed), gamma): ISO from ClinVar PMID:11431686
- Pomc (pro-opiomelanocortin-alpha): ISO from CTD PMID:15313186
- Psmd11 (proteasome (prosome, macropain) 26S subunit, non-ATPase, 11): ISO from CTD PMID:35172013
- Ptafr (platelet-activating factor receptor): ISO PMID:11414308
- Ptgs2 (prostaglandin-endoperoxide synthase 2): ISO PMID:18336855 | severity, ISO PMID:19017995
- Qdpr (quinoid dihydropteridine reductase): ISO from CTD PMID:35172013
- Rida (reactive intermediate imine deaminase A homolog): ISO from CTD PMID:35172013
- Sco1 (SCO1 cytochrome c oxidase assembly protein): ISO from CTD PMID:20864674
- Scyl1 (SCY1-like 1 (S. cerevisiae)): ISO from ClinVar PMID:29419818
- Serpinc1 (serine (or cysteine) peptidase inhibitor, clade C (antithrombin), member 1): ISO from CTD PMID:4089794 | treatment, ISO PMID:22563168
- Thbd (thrombomodulin): ISO PMID:11882417
- Tlr4 (toll-like receptor 4): ISO PMID:18070011 | treatment, ISO PMID:20546456
- Tnf (tumor necrosis factor): ISO PMID:18070011; ISO from CTD PMID:19505222 | severity, ISO PMID:10979906 | treatment, ISO PMID:12960499; ISO PMID:18946736
- Ucp2 (uncoupling protein 2 (mitochondrial, proton carrier)): ISO PMID:21272461
- Ugt1a1 (UDP glucuronosyltransferase 1 family, polypeptide A1): treatment, IEP PMID:29574133

Further genes annotated to more specific terms (18):
- Cd163 (CD163 antigen)
- Cxcl15 (C-X-C motif chemokine ligand 15)
- Eif2ak3 (eukaryotic translation initiation factor 2 alpha kinase 3)
- Ern1 (endoplasmic reticulum to nucleus signalling 1)
- Foxp3 (forkhead box P3)
- Hmgb1 (high mobility group box 1)
- Il1rl1 (interleukin 1 receptor-like 1)
- Il21 (interleukin 21)
- Il27 (interleukin 27)
- Lars1 (leucyl-tRNA synthetase 1)
- Mir146 (microRNA 146)
- Ppp1r15a (protein phosphatase 1, regulatory subunit 15A)
- Prkdc (protein kinase, DNA activated, catalytic polypeptide)
- Rint1 (RAD50 interactor 1)
- Ripk3 (receptor-interacting serine-threonine kinase 3)
- Tlr3 (toll-like receptor 3)
- Trmu (tRNA 5-methylaminomethyl-2-thiouridylate methyltransferase)
- Xbp1 (X-box binding protein 1)
